# vegetative growth: decreased

Organism: Candida albicans SC5314
Source: Candida Genome Database phenotype annotations

Growth under standard culture conditions (liquid or solid media).

Genes whose perturbation gives this phenotype (128):
- ADE4 (amidophosphoribosyltransferase): repressible, homozygous diploid, large-scale survey, under repressive conditions PMID:34764269
- APM1 (Apm1p): repressible, homozygous diploid, large-scale survey, under repressive conditions PMID:34764269
- ARF1 (Arf1p): repressible, homozygous diploid, large-scale survey, under repressive conditions PMID:34764269
- ARO1 (Aro1p): repressible, homozygous diploid, classical genetics, repressible conditions (+doxycycline), synthetic media, unle PMID:29807722
- ARO2 (bifunctional chorismate synthase/riboflavin reductase): repressible, heterozygous diploid, classical genetics, on SD medium under repression with dox PMID:39918333
- ARO7 (chorismate mutase): repressible, heterozygous diploid, classical genetics, on SD medium under repression with dox PMID:39918333
- ASH1 (DNA-binding transcription repressor): repressible, homozygous diploid, large-scale survey, under repressive conditions PMID:34764269
- ASK1 (Ask1p): repressible, homozygous diploid, large-scale survey, under repressive conditions PMID:34764269
- BAS1 (Myb-related transcription factor BAS1): repressible, homozygous diploid, large-scale survey, under repressive conditions PMID:34764269; null, homozygous diploid, systematic mutation set, Lee's pH 4.5 medium at 30 deg C, severely decreased PMID:20041210
- BMH1 (14-3-3 family protein): repressible, homozygous diploid, large-scale survey, under repressive conditions PMID:34764269
- BRG1 (GATA-type transcription factor BRG1): repressible, homozygous diploid, large-scale survey, under repressive conditions PMID:34764269
- CAALFM_C100160CA (uncharacterized protein): repressible, homozygous diploid, large-scale survey, under repressive conditions PMID:34764269
- CAALFM_C101860WA (transcription elongation factor DST1): repressible, homozygous diploid, large-scale survey, under repressive conditions PMID:34764269
- CAALFM_C102650WA (uncharacterized protein): repressible, homozygous diploid, large-scale survey, under repressive conditions PMID:34764269
- CAALFM_C104180WA (uncharacterized protein): repressible, homozygous diploid, large-scale survey, under repressive conditions PMID:34764269
- CAALFM_C105360CA (non-canonical poly(A) polymerase): repressible, homozygous diploid, large-scale survey, under repressive conditions PMID:34764269
- CAALFM_C106470WA (60S ribosomal protein eL39): repressible, homozygous diploid, large-scale survey, under repressive conditions PMID:34764269
- CAALFM_C107510WA (uncharacterized protein): repressible, homozygous diploid, large-scale survey, under repressive conditions PMID:34764269
- CAALFM_C201730WA (kinetochore-associated Ndc80 complex subunit): repressible, homozygous diploid, large-scale survey, under repressive conditions PMID:34764269
- CAALFM_C204500WA (DNA-binding ATPase): repressible, homozygous diploid, large-scale survey, under repressive conditions PMID:34764269
- CAALFM_C205410WA (60S ribosomal protein eL31): repressible, homozygous diploid, large-scale survey, under repressive conditions PMID:34764269
- CAALFM_C205640WA (uncharacterized protein): repressible, homozygous diploid, large-scale survey, under repressive conditions PMID:34764269
- CAALFM_C208180CA (ribosome biosynthesis protein): repressible, homozygous diploid, large-scale survey, under repressive conditions PMID:34764269
- CAALFM_C210860CA (uroporphyrinogen decarboxylase): repressible, homozygous diploid, large-scale survey, under repressive conditions PMID:34764269
- CAALFM_C300570CA (phosphatase): repressible, homozygous diploid, large-scale survey, under repressive conditions PMID:34764269
- CAALFM_C301800CA (uncharacterized protein): repressible, homozygous diploid, large-scale survey, under repressive conditions PMID:34764269
- CAALFM_C305150WA (uncharacterized protein): repressible, homozygous diploid, large-scale survey, under repressive conditions PMID:34764269
- CAALFM_C306110CA (NADH/NAD(+) kinase): repressible, homozygous diploid, large-scale survey, under repressive conditions PMID:34764269
- CAALFM_C307390CA (mitochondrial 37S ribosomal protein uS10m): repressible, homozygous diploid, large-scale survey, under repressive conditions PMID:34764269
- CAALFM_C400460CA (translocase): repressible, homozygous diploid, large-scale survey, under repressive conditions PMID:34764269
- CAALFM_C501050CA (mitochondrial 54S ribosomal protein bL19m): repressible, homozygous diploid, large-scale survey, under repressive conditions PMID:34764269
- CAALFM_C502560CA (uncharacterized protein): repressible, homozygous diploid, large-scale survey, under repressive conditions PMID:34764269
- CAALFM_C502780WA (uncharacterized protein): repressible, homozygous diploid, large-scale survey, under repressive conditions PMID:34764269
- CAALFM_C504900CA (uncharacterized protein): repressible, homozygous diploid, large-scale survey, under repressive conditions PMID:34764269
- CAALFM_C602370CA (mitochondrial 37S ribosomal protein mS29): repressible, homozygous diploid, large-scale survey, under repressive conditions PMID:34764269
- CAALFM_C602690CA (uncharacterized protein): repressible, homozygous diploid, large-scale survey, under repressive conditions PMID:34764269
- CAALFM_C602980CA (pantothenate kinase): repressible, homozygous diploid, large-scale survey, under repressive conditions PMID:34764269
- CAALFM_C604370WA (uncharacterized protein): repressible, homozygous diploid, large-scale survey, under repressive conditions PMID:34764269
- CAALFM_CR01370CA (mitochondrial 37S ribosomal protein uS15m): repressible, homozygous diploid, large-scale survey, under repressive conditions PMID:34764269
- CAALFM_CR09490WA (uncharacterized protein): repressible, homozygous diploid, large-scale survey, under repressive conditions PMID:34764269
- CBK1 (serine/threonine protein kinase): repressible, homozygous diploid, large-scale survey, under repressive conditions PMID:34764269; null, homozygous diploid, classical genetics, RPMI medium at 30 deg PMID:36416414
- COX4 (cytochrome c oxidase subunit IV): repressible, homozygous diploid, large-scale survey, under repressive conditions PMID:34764269
- CTA9 (Cta9p): repressible, homozygous diploid, large-scale survey, under repressive conditions PMID:34764269
- CUP5 (H(+)-transporting V0 sector ATPase subunit c): null, homozygous diploid, classical genetics, pH 7.5 and above, in alkaline but not acidic conditions PMID:40057552
- CYT1 (ubiquinol--cytochrome-c reductase catalytic subunit): repressible, homozygous diploid, large-scale survey, under repressive conditions PMID:34764269
- DAD3 (Dad3p): repressible, homozygous diploid, large-scale survey, under repressive conditions PMID:34764269
- DEM1 (Dem1p): repressible, homozygous diploid, large-scale survey, under repressive conditions PMID:34764269
- DPB4 (DNA polymerase epsilon noncatalytic subunit): null, homozygous diploid, systematic mutation set, SD or YEPD media at 30 deg C, or blood agar at 37 deg C, strongly decreased PMID:20041210
- DUO1 (Duo1p): repressible, homozygous diploid, large-scale survey, under repressive conditions PMID:34764269
- EIP1: repressible, heterozygous diploid, classical genetics, repressing media (+methionine and cysteine) PMID:31411946
- ERG251 (Erg251p): null, homozygous diploid, classical genetics, liquid YPAD, specifically in rich medium with low initial cell density, possibly due to effects on quorum sensing PMID:39078851
- ERG26 (sterol-4-alpha-carboxylate 3-dehydrogenase (decarboxylating)): repressible, homozygous diploid, large-scale survey, under repressive conditions PMID:34764269
- ESP1 (separase): repressible, heterozygous diploid, classical genetics, repressing media (+methionine and cysteine) PMID:31411946
- GAL10 (bifunctional UDP-glucose 4-epimerase/aldose 1-epimerase): repressible, homozygous diploid, large-scale survey, under repressive conditions PMID:34764269
- GAR1 (H/ACA snoRNP pseudouridylase subunit): null, homozygous diploid, classical genetics, at 22 and 30 deg C PMID:41105619
- GCV3 (glycine decarboxylase subunit H): repressible, homozygous diploid, large-scale survey, under repressive conditions PMID:34764269
- GFA1 (glutamine--fructose-6-phosphate transaminase (isomerizing)): repressible, heterozygous diploid, classical genetics, after 24 h of repression by 25 ug/ml doxycycline PMID:41717330
- HAC1 (transcription factor): repressible, homozygous diploid, large-scale survey, under repressive conditions PMID:34764269
- HAP2 (Hap2p): null, homozygous diploid, systematic mutation set, SD or MM media at 30 deg C, strongly decreased PMID:20041210
- HAP42 (Hap42p): repressible, homozygous diploid, large-scale survey, under repressive conditions PMID:34764269
- HAP5 (Hap5p): repressible, homozygous diploid, large-scale survey, under repressive conditions PMID:34764269; null, homozygous diploid, systematic mutation set, Lee's pH 4.5 medium at 30 deg C, strongly decreased PMID:20041210
- HCM1 (Hcm1p): null, homozygous diploid, systematic mutation set, SD or YEPD media at 30 deg C, strongly decreased PMID:20041210
- HEM15 (ferrochelatase): repressible, homozygous diploid, large-scale survey, under repressive conditions PMID:34764269
- HFL1 (DNA polymerase epsilon noncatalytic subunit): null, homozygous diploid, systematic mutation set, SD or YEPD media at 30 deg C, or blood agar at 37 deg C, strongly decreased PMID:20041210
- HGT4 (glucose sensor): repressible, homozygous diploid, large-scale survey, under repressive conditions PMID:34764269
- HMT1 (protein-arginine omega-N methyltransferase): repressible, homozygous diploid, large-scale survey, under repressive conditions PMID:34764269
- HSH49: repressible, homozygous diploid, large-scale survey, under repressive conditions PMID:34764269
- HSK3 (Hsk3p): repressible, homozygous diploid, large-scale survey, under repressive conditions PMID:34764269
- HST3 (NAD-dependent histone deacetylase): repressible, heterozygous diploid, classical genetics, plus doxycycline PMID:20601951
- HTA2 (histone H2A): repressible, homozygous diploid, large-scale survey, under repressive conditions PMID:34764269
- IMG2 (mitochondrial 54S ribosomal protein mL49): repressible, homozygous diploid, large-scale survey, under repressive conditions PMID:34764269
- IRA2 (Ras GTPase activating protein): repressible, homozygous diploid, large-scale survey, under repressive conditions PMID:34764269
- KGD2 (alpha-ketoglutarate dehydrogenase): repressible, homozygous diploid, large-scale survey, under repressive conditions PMID:34764269
- LTV1 (Ltv1p): repressible, homozygous diploid, large-scale survey, under repressive conditions PMID:34764269
- MAC1 (Mac1p): null, homozygous diploid, systematic mutation set, Spider medium at 30 deg C, or blood agar at 37 deg C, severely decreased PMID:20041210; null, homozygous diploid, systematic mutation set, YEPD medium at 30 deg C, strongly decreased PMID:20041210
- MCI4 (Mci4p): repressible, homozygous diploid, large-scale survey, under repressive conditions PMID:34764269
- MET28 (Met28p): repressible, homozygous diploid, large-scale survey, under repressive conditions PMID:34764269
- MIR1 (Mir1p): repressible, homozygous diploid, large-scale survey, under repressive conditions PMID:34764269
- MRP21: repressible, homozygous diploid, large-scale survey, under repressive conditions PMID:34764269
- MRPL36 (mitochondrial 54S ribosomal protein bL31m): repressible, homozygous diploid, large-scale survey, under repressive conditions PMID:34764269
- MTW1 (MIND complex subunit): repressible, homozygous diploid, large-scale survey, under repressive conditions PMID:34764269
- MYO2 (myosin 2): repressible, homozygous diploid, large-scale survey, under repressive conditions PMID:34764269
- MYO5 (myosin 5): repressible, homozygous diploid, large-scale survey, under repressive conditions PMID:34764269
- NOT5 (CCR4-NOT core subunit): repressible, homozygous diploid, large-scale survey, under repressive conditions PMID:34764269
- NTF2 (Ran GTPase-binding protein): repressible, homozygous diploid, large-scale survey, under repressive conditions PMID:34764269
- NUP188 (Nup188p): repressible, homozygous diploid, large-scale survey, under repressive conditions PMID:34764269
- PGI1 (glucose-6-phosphate isomerase): repressible, heterozygous diploid, classical genetics, after 24 h of repression by 25 ug/ml doxycycline PMID:41717330
- PHO4 (phosphate-sensing transcription factor): null, homozygous diploid, systematic mutation set, YEPD medium at 30 deg C, or blood agar at 37 deg C, strongly decreased PMID:20041210
- PMT2 (dolichyl-phosphate-mannose-protein mannosyltransferase): repressible, homozygous diploid, large-scale survey, under repressive conditions PMID:34764269
- PRO2 (glutamate-5-semialdehyde dehydrogenase): repressible, homozygous diploid, large-scale survey, under repressive conditions PMID:34764269
- PUT3 (Put3p): repressible, homozygous diploid, large-scale survey, under repressive conditions PMID:34764269
- QCR7 (ubiquinol--cytochrome-c reductase subunit 7): repressible, homozygous diploid, large-scale survey, under repressive conditions PMID:34764269
- RBF1 (Rbf1p): null, homozygous diploid, systematic mutation set, YEPD, SD, MM, Spider, or Lee's pH 4.5 media at 30 deg C, strongly decreased PMID:20041210
- RCA1 (Rca1p): null, homozygous diploid, systematic mutation set, YEPD, SD, or Lee's pH 4.5 media at 30 deg C, strongly decreased PMID:20041210
- RPN9: repressible, homozygous diploid, large-scale survey, under repressive conditions PMID:34764269
- RPP1A (ribosomal protein P1): repressible, homozygous diploid, large-scale survey, under repressive conditions PMID:34764269
- RPS22A (40S ribosomal protein uS8): repressible, homozygous diploid, large-scale survey, under repressive conditions PMID:34764269
- RSC58: repressible, homozygous diploid, large-scale survey, under repressive conditions PMID:34764269
- RSC9: repressible, homozygous diploid, large-scale survey, under repressive conditions PMID:34764269
- RSR1 (Ras family GTPase): null, homozygous diploid, classical genetics, liquid SC or YPD media, decreased cell density PMID:9308185
- SAM35 (SAM complex subunit): repressible, homozygous diploid, large-scale survey, under repressive conditions PMID:34764269
- SAS2 (Sas2p): repressible, homozygous diploid, large-scale survey, under repressive conditions PMID:34764269
- SMF12 (divalent metal ion transporter): null, homozygous diploid, classical genetics, under manganese depletion, significant growth defect in the absence of Mn PMID:38380913
- SNM1 (Snm1p): repressible, homozygous diploid, large-scale survey, under repressive conditions PMID:34764269
- SNP1: repressible, homozygous diploid, large-scale survey, under repressive conditions PMID:34764269
- SPC34 (Spc34p): repressible, homozygous diploid, large-scale survey, under repressive conditions PMID:34764269
- SPT5 (transcription elongation factor): repressible, homozygous diploid, large-scale survey, under repressive conditions PMID:34764269
- SRB1 (mannose-1-phosphate guanylyltransferase): repressible, heterozygous diploid, classical genetics, after 24 h of repression by 25 ug/ml doxycycline PMID:41717330
- SSN6 (transcription regulator): null, homozygous diploid, systematic mutation set, MM or Lee's pH 4.5 media at 30 deg C, strongly decreased PMID:20041210
- SSQ1: repressible, homozygous diploid, large-scale survey, under repressive conditions PMID:34764269
- STD1 (Std1p): repressible, homozygous diploid, large-scale survey, under repressive conditions PMID:34764269
- TAF14 (TATA-binding protein-associated factor): null, homozygous diploid, classical genetics PMID:32320659
- TOM20 (Tom20p): repressible, homozygous diploid, large-scale survey, under repressive conditions PMID:34764269
- TOR1 (phosphatidylinositol kinase-related protein kinase): repressible, homozygous diploid, large-scale survey, under repressive conditions PMID:34764269
- TPI1 (triose-phosphate isomerase): repressible, homozygous diploid, large-scale survey, under repressive conditions PMID:34764269
- TUP1 (chromatin-silencing transcriptional regulator): repressible, homozygous diploid, large-scale survey, under repressive conditions PMID:34764269
- UBC4 (E2 ubiquitin-conjugating protein): repressible, homozygous diploid, large-scale survey, under repressive conditions PMID:34764269
- UGP1 (UTP glucose-1-phosphate uridylyltransferase): repressible, heterozygous diploid, classical genetics, after 24 h of repression by 25 ug/ml doxycycline PMID:41717330
- URA6 (bifunctional uridylate/adenylate kinase): repressible, homozygous diploid, large-scale survey, under repressive conditions PMID:34764269
- VMA11 (H(+)-transporting V0 sector ATPase subunit c'): null, homozygous diploid, classical genetics, pH 7.5 and above, in alkaline but not acidic conditions PMID:40057552
- VMA4 (H(+)-transporting V1 sector ATPase subunit E): null, homozygous diploid, classical genetics, pH 7.5 and above, in alkaline but not acidic conditions PMID:40057552
- WOR3 (Wor3p): repressible, homozygous diploid, large-scale survey, under repressive conditions PMID:34764269
- YAF9 (Yaf9p): null, homozygous diploid, classical genetics PMID:32320659
- YBP1 (Ybp1p): repressible, homozygous diploid, large-scale survey, under repressive conditions PMID:34764269
- YCK2 (serine/threonine protein kinase): repressible, homozygous diploid, large-scale survey, under repressive conditions PMID:34764269
- YSF3: repressible, homozygous diploid, classical genetics, repressive conditions, at all temperatures, but most severe at temperatures below 37 deg C PMID:41105619
- ZCF4 (Zcf4p): repressible, homozygous diploid, large-scale survey, under repressive conditions PMID:34764269
- ZCF5 (Zcf5p): repressible, homozygous diploid, large-scale survey, under repressive conditions PMID:34764269
